Organism: Homo sapiens
Source: Enrichr library ChEA 2022
Set type: target genes near binding peaks of a transcription factor in ChIP experiments
Resource: https://maayanlab.cloud/chea3/

Genes (125):
- ADAMTS9 (ADAM metallopeptidase with thrombospondin type 1 motif 9)
- AIF1 (allograft inflammatory factor 1)
- ARHGAP30 (Rho GTPase activating protein 30)
- ARHGEF3 (Rho guanine nucleotide exchange factor 3)
- ATP1A4 (ATPase Na+/K+ transporting subunit alpha 4)
- ATP2B4 (ATPase plasma membrane Ca2+ transporting 4)
- ATP6V0B (ATPase H+ transporting V0 subunit b)
- B3GALT4 (beta-1,3-galactosyltransferase 4)
- BMP1 (bone morphogenetic protein 1)
- CACNG8 (calcium voltage-gated channel auxiliary subunit gamma 8)
- CALD1 (caldesmon 1)
- CALN1 (calneuron 1)
- CAMK2A (calcium/calmodulin dependent protein kinase II alpha)
- CAPN12 (calpain 12)
- CCR6 (C-C motif chemokine receptor 6)
- CDRT4 (CMT1A duplicated region transcript 4)
- CDS1 (CDP-diacylglycerol synthase 1)
- CGGBP1 (CGG triplet repeat binding protein 1)
- CHRAC1 (chromatin accessibility complex subunit 1)
- CHRND (cholinergic receptor nicotinic delta subunit)
- CLCN2 (chloride voltage-gated channel 2)
- COCH (cochlin)
- CRYBA2 (crystallin beta A2)
- CTNS (cystinosin, lysosomal cystine transporter)
- CTTNBP2 (cortactin binding protein 2)
- CYP26B1 (cytochrome P450 family 26 subfamily B member 1)
- DCHS2 (dachsous cadherin-related 2)
- DDX51 (DEAD-box helicase 51)
- DNAJC10 (DnaJ heat shock protein family (Hsp40) member C10)
- EGR1 (early growth response 1)
- EMILIN3 (elastin microfibril interfacer 3)
- ENO2 (enolase 2)
- EPHA10 (EPH receptor A10)
- FAM43A (family with sequence similarity 43 member A)
- FTSJ1 (FtsJ RNA 2'-O-methyltransferase 1)
- FXYD6 (FXYD domain containing ion transport regulator 6)
- GABBR1 (gamma-aminobutyric acid type B receptor subunit 1)
- GDF10 (growth differentiation factor 10)
- GPR101 (G protein-coupled receptor 101)
- GPX3 (glutathione peroxidase 3)
- GPX7 (glutathione peroxidase 7)
- GRIN2C (glutamate ionotropic receptor NMDA type subunit 2C)
- GRM2 (glutamate metabotropic receptor 2)
- GTF2I (general transcription factor IIi)
- GUCA2A (guanylate cyclase activator 2A)
- HCN2 (hyperpolarization activated cyclic nucleotide gated potassium and sodium channel 2)
- HES7 (hes family bHLH transcription factor 7)
- HIGD1A (HIG1 hypoxia inducible domain family member 1A)
- HIRIP3 (HIRA interacting protein 3)
- HTR4 (5-hydroxytryptamine receptor 4)
- IKBKB (inhibitor of nuclear factor kappa B kinase subunit beta)
- IL6R (interleukin 6 receptor)
- INCA1 (inhibitor of CDK, cyclin A1 interacting protein 1)
- IRF5 (interferon regulatory factor 5)
- IRX1 (iroquois homeobox 1)
- KCNC3 (potassium voltage-gated channel subfamily C member 3)
- KCNJ14 (potassium inwardly rectifying channel subfamily J member 14)
- KCNK2 (potassium two pore domain channel subfamily K member 2)
- KCNK4 (potassium two pore domain channel subfamily K member 4)
- KCNN2 (potassium calcium-activated channel subfamily N member 2)
- KRT7 (keratin 7)
- L1CAM (L1 cell adhesion molecule)
- LCT (lactase)
- LHX2 (LIM homeobox 2)
- LMAN1L (lectin, mannose binding 1 like)
- LY6G5B (lymphocyte antigen 6 family member G5B)
- MARK2 (microtubule affinity regulating kinase 2)
- MEGF11 (multiple EGF like domains 11)
- MEIS2 (Meis homeobox 2)
- MRPS14 (mitochondrial ribosomal protein S14)
- MTCH1 (mitochondrial carrier 1)
- MUC4 (mucin 4, cell surface associated)
- NFKBIE (NFKB inhibitor epsilon)
- NHLH1 (nescient helix-loop-helix 1)
- NISCH (nischarin)
- NLGN3 (neuroligin 3)
- NPR1 (natriuretic peptide receptor 1)
- PADI3 (peptidyl arginine deiminase 3)
- PCNP (PEST proteolytic signal containing nuclear protein)
- PDGFRB (platelet derived growth factor receptor beta)
- PGD (phosphogluconate dehydrogenase)
- PHC2 (polyhomeotic homolog 2)
- PITPNM1 (phosphatidylinositol transfer protein membrane associated 1)
- PLXDC2 (plexin domain containing 2)
- PMF1 (polyamine modulated factor 1)
- POU2F2 (POU class 2 homeobox 2)
- PPP1R3B (protein phosphatase 1 regulatory subunit 3B)
- PPT2 (palmitoyl-protein thioesterase 2)
- PRDM12 (PR/SET domain 12)
- PRKAR2B (protein kinase cAMP-dependent type II regulatory subunit beta)
- PRKCD (protein kinase C delta)
- PRKCG (protein kinase C gamma)
- PTCHD1 (patched domain containing 1)
- PTGIR (prostaglandin I2 receptor)
- PTPN18 (protein tyrosine phosphatase non-receptor type 18)
- PTPN6 (protein tyrosine phosphatase non-receptor type 6)
- RAB11A (RAB11A, member RAS oncogene family)
- RAB23 (RAB23, member RAS oncogene family)
- RAET1L (retinoic acid early transcript 1L)
- RBP1 (retinol binding protein 1)
- RFT1 (RFT1 glycolipid translocator homolog)
- RGS7 (regulator of G protein signaling 7)
- RIPK2 (receptor interacting serine/threonine kinase 2)
- RPL35A (ribosomal protein L35a)
- RRM2 (ribonucleotide reductase regulatory subunit M2)
- RUNX3 (RUNX family transcription factor 3)
- SCUBE3 (signal peptide, CUB domain and EGF like domain containing 3)
- SH3BP1 (SH3 domain binding protein 1)
- SIGLEC6 (sialic acid binding Ig like lectin 6)
- SLC18A3 (solute carrier family 18 member A3)
- SLC1A4 (solute carrier family 1 member 4)
- SLC25A35 (solute carrier family 25 member 35)
- SLC39A4 (solute carrier family 39 member 4)
- SLC4A2 (solute carrier family 4 member 2)
- SLC4A3 (solute carrier family 4 member 3)
- SNCA (synuclein alpha)
- SOCS5 (suppressor of cytokine signaling 5)
- SORBS3 (sorbin and SH3 domain containing 3)
- SPIB (Spi-B transcription factor)
- TMEM92 (transmembrane protein 92)
- TP53I13 (tumor protein p53 inducible protein 13)
- TRPV2 (transient receptor potential cation channel subfamily V member 2)
- TUBB (tubulin beta class I)
- WNK3 (WNK lysine deficient protein kinase 3)
- ZNF347 (zinc finger protein 347)

Set: IKZF1 21737484 ChIP-ChIP HCT116 Human
Study: PMID:21737484
